GO term: negative regulation of response to gamma radiation
Species: Rattus norvegicus
Database: Gene Ontology annotations
Description: Any process that stops, prevents or reduces the frequency, rate or extent of response to gamma radiation.
Identifier: GO:2001229
Parent terms: is a negative regulation of response to stimulus; is a regulation of response to gamma radiation
Regulates: negatively regulates response to gamma radiation
Aspect: biological process
Evidence codes: IMP mutant phenotype

Genes annotated directly (1):
- Prkdc (protein kinase, DNA-activated, catalytic subunit): involved in, IMP PMID:22981234
